Organism: Mus musculus
Source: miEAA, KEGG mature

microRNAs (263):
mmu-miR-1894-5p, mmu-miR-3103-3p, mmu-miR-290a-3p, mmu-miR-3473b, mmu-miR-291b-3p, mmu-miR-466e-3p, mmu-miR-466c-3p, mmu-miR-206-3p, mmu-let-7f-5p, mmu-miR-466a-5p, mmu-miR-132-3p, mmu-miR-1251-5p, mmu-miR-1198-5p, mmu-miR-511-3p, mmu-miR-297b-5p, mmu-miR-3085-3p, mmu-miR-363-3p, mmu-miR-29a-5p, mmu-miR-499-5p, mmu-miR-1967, mmu-miR-296-5p, mmu-miR-292a-5p, mmu-miR-142a-3p, mmu-miR-1843a-5p, mmu-miR-590-3p,
mmu-miR-669e-5p, mmu-let-7i-5p, mmu-miR-99b-5p, mmu-miR-1199-5p, mmu-miR-34a-5p, mmu-miR-26a-5p, mmu-miR-15a-5p, mmu-miR-1904, mmu-miR-181a-5p, mmu-miR-204-5p, mmu-miR-3098-3p, mmu-miR-1187, mmu-miR-3102-3p, mmu-miR-713, mmu-miR-145a-5p, mmu-miR-878-5p, mmu-miR-5110, mmu-miR-1961, mmu-miR-3087-3p, mmu-miR-3105-3p, mmu-miR-214-3p, mmu-miR-124-3p, mmu-miR-505-5p, mmu-miR-128-3p, mmu-miR-376c-3p,
mmu-miR-1934-5p, mmu-miR-3100-5p, mmu-miR-144-3p, mmu-miR-106b-5p, mmu-miR-466b-3p, mmu-miR-449a-5p, mmu-miR-125a-5p, mmu-miR-539-3p, mmu-miR-375-3p, mmu-miR-3470a, mmu-miR-758-3p, mmu-miR-193a-3p, mmu-miR-3971, mmu-miR-433-3p, mmu-miR-1955-3p, mmu-miR-329-3p, mmu-let-7a-5p, mmu-miR-208a-3p, mmu-miR-181b-5p, mmu-miR-669m-3p, mmu-miR-380-3p, mmu-miR-20b-5p, mmu-miR-466j, mmu-miR-302b-3p, mmu-miR-541-5p,
mmu-miR-210-3p, mmu-miR-767, mmu-miR-103-3p, mmu-miR-105, mmu-miR-1958, mmu-miR-669m-5p, mmu-miR-468-3p, mmu-miR-30a-5p, mmu-miR-297c-5p, mmu-miR-302a-3p, mmu-miR-92b-3p, mmu-miR-467f, mmu-miR-3097-3p, mmu-miR-3082-3p, mmu-miR-29b-1-5p, mmu-miR-3473d, mmu-miR-451a, mmu-miR-666-3p, mmu-miR-301b-3p, mmu-let-7b-5p, mmu-miR-342-5p, mmu-miR-875-5p, mmu-miR-466i-3p, mmu-miR-669d-5p, mmu-miR-5113,
mmu-miR-5101, mmu-miR-5098, mmu-miR-466l-5p, mmu-miR-448-3p, mmu-miR-199a-3p, mmu-miR-10b-5p, mmu-miR-679-5p, mmu-miR-5099, mmu-miR-155-3p, mmu-miR-344f-3p, mmu-miR-129-5p, mmu-miR-153-3p, mmu-miR-28a-5p, mmu-miR-155-5p, mmu-miR-5125, mmu-miR-212-5p, mmu-miR-466d-5p, mmu-miR-126a-3p, mmu-miR-709, mmu-miR-669i, mmu-miR-151-5p, mmu-miR-136-5p, mmu-miR-450b-3p, mmu-miR-129-2-3p, mmu-miR-466e-5p,
mmu-miR-351-5p, mmu-miR-466d-3p, mmu-miR-133a-3p, mmu-miR-19b-3p, mmu-miR-5127, mmu-miR-17-5p, mmu-miR-466o-3p, mmu-miR-1903, mmu-miR-467g, mmu-miR-126a-5p, mmu-miR-3110-5p, mmu-miR-122-5p, mmu-miR-27b-3p, mmu-miR-207, mmu-miR-410-3p, mmu-miR-466n-5p, mmu-miR-466l-3p, mmu-miR-23a-3p, mmu-miR-195a-5p, mmu-miR-98-5p, mmu-miR-466p-3p, mmu-miR-29c-3p, mmu-miR-30c-5p, mmu-miR-21a-5p, mmu-miR-695,
mmu-miR-673-5p, mmu-miR-301a-3p, mmu-miR-665-3p, mmu-miR-3082-5p, mmu-miR-3088-3p, mmu-miR-466h-5p, mmu-miR-669f-3p, mmu-miR-350-3p, mmu-miR-1896, mmu-miR-297b-3p, mmu-miR-410-5p, mmu-miR-208b-3p, mmu-miR-692, mmu-miR-362-5p, mmu-miR-708-5p, mmu-miR-129-1-3p, mmu-miR-149-5p, mmu-miR-466i-5p, mmu-miR-146a-5p, mmu-miR-697, mmu-miR-466f-3p, mmu-miR-130a-3p, mmu-miR-466p-5p, mmu-miR-3964, mmu-miR-376b-3p,
mmu-miR-344d-3p, mmu-miR-31-5p, mmu-miR-184-3p, mmu-miR-381-3p, mmu-miR-664-3p, mmu-miR-92a-3p, mmu-miR-211-5p, mmu-miR-32-5p, mmu-miR-294-3p, mmu-miR-344e-3p, mmu-miR-3064-5p, mmu-miR-295-3p, mmu-miR-717, mmu-miR-9-5p, mmu-miR-363-5p, mmu-let-7g-5p, mmu-miR-297a-5p, mmu-miR-3470b, mmu-miR-367-3p, mmu-miR-1195, mmu-miR-29a-3p, mmu-miR-466a-3p, mmu-miR-202-3p, mmu-miR-93-5p, mmu-miR-466m-3p,
mmu-miR-340-5p, mmu-miR-483-5p, mmu-miR-335-3p, mmu-miR-3095-5p, mmu-miR-466k, mmu-miR-1839-5p, mmu-miR-20a-5p, mmu-miR-324-3p, mmu-miR-24-3p, mmu-miR-10a-5p, mmu-miR-208a-5p, mmu-miR-291a-3p, mmu-miR-219a-5p, mmu-miR-362-3p, mmu-miR-101a-3p, mmu-miR-27a-3p, mmu-miR-669j, mmu-miR-135a-2-3p, mmu-miR-466n-3p, mmu-let-7c-5p, mmu-miR-466m-5p, mmu-miR-3060-3p, mmu-miR-1b-5p, mmu-miR-125b-5p, mmu-miR-223-3p,
mmu-miR-292a-3p, mmu-miR-339-5p, mmu-miR-674-5p, mmu-miR-302d-3p, mmu-miR-431-5p, mmu-miR-669b-5p, mmu-miR-1949, mmu-miR-370-3p, mmu-miR-706, mmu-miR-3089-5p, mmu-miR-150-5p, mmu-miR-759, mmu-miR-425-5p, mmu-miR-540-3p, mmu-miR-25-3p, mmu-miR-188-5p, mmu-miR-873a-5p, mmu-miR-29b-3p, mmu-miR-3104-5p, mmu-miR-1897-5p, mmu-miR-1953, mmu-miR-290a-5p, mmu-miR-378a-3p, mmu-miR-429-3p, mmu-miR-106a-5p,
mmu-miR-5135, mmu-miR-467a-5p, mmu-miR-804, mmu-miR-16-5p, mmu-miR-1927, mmu-miR-497a-5p, mmu-miR-193b-3p, mmu-let-7d-5p, mmu-miR-30e-5p, mmu-let-7e-5p, mmu-miR-503-5p, mmu-miR-3471, mmu-miR-182-5p

microRNA set: JAK-STAT signaling pathway
